Organism: Homo sapiens
Source: Enrichr library TISSUES Curated 2025
Set type: genes or proteins expressed in a tissue or cell type
Resource: https://tissues.jensenlab.org/Search

Genes (1136):
SIRT5, UGT2A2, CADPS, PRAF2, RNF208, SARAF, LSR, KCNT1, ACVR2A, KCNQ2, TMEM255A, ASPHD2, ARMC6, KCNN1, ASIC2, RBBP6, PHKA2, NT5DC1, NMRK1, SH2D5, MTURN, PLCD3, KCNAB1, PDYN, ITIH5,
KCNJ13, SIAH3, JADE1, MOSPD2, KIF6, ICE1, FBXL5, ITGA3, INTS3, THY1, WDR49, WWC3, CORO2B, SIAE, GNA12, ACTR3B, SLC43A2, SUMO1, CLCN6, LHFPL5, ANKRD28, IFNGR1, VWA8, AKAP13, CHID1,
LGALS8, DST, LZTS2, NDRG2, ZNF600, ADRA1A, CAMKK1, GPR17, SKAP2, CCNO, CELF6, VXN, DCLK2, DNAJA1, VPS8, H2BC11, SYT1, CBR1, DCLK1, UCK1, LDLR, LNX1, SLC2A3, FAM234A, ATP10B,
ANO3, CDK5R2, SLC16A3, KDELR2, ZNF211, SYNDIG1, RHOT1, LRRC56, PTGS1, GPHN, PAFAH1B1, MAMLD1, RRAGD, ELAC2, NFASC, ZNF2, RPH3A, FAAP20, BMP8B, GPT2, RIPOR1, USP54, TRAFD1, ARFGAP2, GALR2,
YWHAZ, NPTX1, SEC31A, HAX1, PI4K2A, FGF12, GOLT1B, GSN, DDI2, F8, IL13RA1, SLC1A4, FMNL2, LPIN1, KLK6, GARS1, ZNF708, SH3TC2, ZNF138, JMJD7, SLCO1C1, PDPR, OTUD6B, RRM2B, PDE8A,
PHACTR1, RAB24, RPS6KC1, CDK18, FAM181A, DENND1A, PRAG1, ING3, SULT1A1, EGLN1, DMTN, NFIB, MTRF1, DNM1L, CMSS1, ZFP82, CLTA, AKAP7, PPM1K, LARS1, SPHKAP, KCNK4, SULT4A1, HDAC10, RGPD8,
STIM2, ABLIM2, PLPPR4, USP34, LPCAT1, HOMER1, C1QTNF8, HERC3, PPP1R9B, MPP2, KCNC2, HSPBP1, CUL9, KIF19, BCAS1, GRAMD2A, ITM2C, PLPPR3, NISCH, PHIP, LRPPRC, RBM24, NR1D2, ARHGAP33, HTR3A,
NOVA1, FGD6, WEE1, STUM, DMAC2L, GPR155, OSBPL8, KIF5A, LIMK1, ASPH, RGL2, ELP3, GARNL3, TANGO2, ARHGAP44, TMEM214, TBC1D2, ID3, PSD2, PTK2B, ADH7, MYLK, SETX, BCKDHB, SNTG1,
BRINP3, LRRC4C, SCNN1D, PTPRR, DHX29, GSDME, TMPRSS4, MYBBP1A, PHF2, GRIA3, XPO1, TIMM44, HAAO, PLXNA4, ALDH18A1, EHD3, CGN, WWTR1, FOXJ3, CHML, NCKAP5, HSDL2, OLIG2, GALNTL6, DNAAF5,
PCDH20, PEX5L, SEMA5B, SYT12, PPP2R5C, ARPP21, ATXN10, FRAS1, TIGD6, ABCG4, YIPF1, PYCR3, LHFPL6, CES4A, RAP1B, DDX41, PPP4R3B, NRCAM, ATXN7L3, OTUD5, SLC35E3, MRPL50, TFE3, SLC4A10, CD47,
PLEKHH1, P4HTM, AGTPBP1, DEF8, P2RY13, PTPN5, SERPINA3, PLXNB3, FAM171B, SLC7A8, STK25, PARG, FOXP2, BMPER, MAGEE2, PTPDC1, SHOC2, C1QTNF9, MYO16, JAZF1, PMS2, NELL2, CDC50A, RAP2A, ZNF180,
NLK, DTNA, RAB14, TSSK1B, ADD1, LRRC49, TLK1, LRRN3, MTREX, RAN, BTBD8, CYP26B1, IWS1, AGPAT5, LRRC4B, FZR1, PHYHD1, GAPT, FBXW11, SMARCE1, CTNNA1, TMEM108, IFRD1, RDX, JMJD1C,
SLCO4A1, SLC22A15, ARID4B, SETDB2, SLC6A7, ABTB3, BLMH, WSB2, NCOA7, PELI3, SLC3A1, RUNDC1, AKAP6, NDNF, EIF2AK1, MTHFD1, CCDC3, TMTC1, ABHD13, GMFB, TVP23A, HMGN4, ZNF322, DNAH6, GNE,
ZDBF2, INPPL1, CPED1, CALB1, KLF10, TOGARAM1, SCAMP5, UBE2E1, TYW1B, GABARAP, TMEM130, PIP5K1A, LOXL1, UNC5B, ZNF618, MSTO1, CRHBP, LMCD1, WFS1, SLC6A8, DNER, CDIP1, COPB1, TBC1D1, NPY2R,
MPP7, ZCCHC9, GRIA1, KCNN2, RXRA, ARHGAP36, NPY5R, CHRNB2, NDUFS1, PHACTR3, NARS1, RNF170, ATG14, SH3D19, PNMA5, RPL28, KIF1A, MB21D2, GPR61, NPAT, SCRN1, CFAP91, PLCD1, CADM2, WTAP,
NQO1, COLEC11, ZBTB33, CYP7B1, RANBP2, GTPBP10, SAMD9L, CAPN5, PCDHA4, OPALIN, FICD, ARHGAP21, BLTP2, RBM26, LARP6, PPM1F, TRMT10B, BCOR, COMMD1, GABRG1, RAB27B, AFDN, ZC3H12B, MIB1, STXBP6,
CADM4, ENY2, TSC2, HYDIN, CAPZA2, HERC6, GPR85, TMX1, AP3S2, SPIDR, RFC5, TMEM132C, EMX2, DOK6, TTYH2, ERLN, CAMTA2, MTCH2, SLCO2B1, KIF20B, SEPTIN3, AMIGO1, QTRT1, NEK4, TBCEL,
C1QTNF9B, CHRFAM7A, ARL13B, DEPDC4, RRN3, PCDH9, LEF1, RAB26, IMPA1, PNPLA8, CHN1, SPOCK1, SLC7A10, NWD1, PRG2, NUP93, MAP7D1, GEN1, TESPA1, RPF1, SDHC, ZNF23, CCDC88A, NEUROD6, MRAS,
AP3B2, PPFIA2, GK5, ADCYAP1R1, MAP7, CRELD1, CNOT12, CTXN2, ATP8A2, BRF2, EEF1A2, ERCC6L2, ZNF212, SEC23A, SMIM8, SATB1, KCNH6, MSANTD3-TMEFF1, FLRT1, MAPK9, FUT8, TMIE, ZC3H6, STT3A, MXI1,
FRA10AC1, ERBB3, ATP6V1A, SETD3, PARP3, SLC6A17, ANKRD34A, DNAJC5, ABCB8, ELAVL3, SHISA5, CCN3, MBD6, PCYT1B, FLYWCH1, SCN3B, TNK2, SNRPF, TEPSIN, ZNF260, RAB18, SUCLG2, TTC8, USP43, SH3BP5L,
VPS45, GNG7, ZNF41, CD55, CSAD, CCSER2, ATP6V1B2, HTR2C, BICRAL, PHF24, MAPRE2, DOP1A, BUD13, MAML2, PRKCZ, KLC4, ASB8, RTP5, ANKS1B, MYBPC1, ANXA6, KLK11, SLC30A3, SPNS1, CNIH4,
NEMP1, MRFAP1L1, ENTREP3, TOR1A, ADAR, GCLC, ACSF2, NDOR1, PIAS1, BTBD10, CARNS1, BCLAF3, SRD5A1, GAL3ST4, NTRK2, PAQR6, UBQLN2, SLITRK1, FBXL4, RNASEK, GDAP1L1, SYBU, ITGA6, USP12, RANBP10,
CPEB4, CNNM3, HOGA1, YAF2, TNRC6B, INTU, LYPD6, CINP, FAM234B, BAIAP3, CNTN1, RSPO3, OLFM3, RPN1, FRMPD2, PTGES3L-AARSD1, ALDH7A1, ABR, MAGED4, VWA3B, ADORA2A, ARL8B, CLDND1, SRPRA, EML4,
KITLG, EVA1C, RSKR, ABCG2, CHRNA4, CARM1, SLC9D1, PDE2A, PPP3CA, ATP6V0A1, ZNF48, ARHGEF3, RGS4, ARHGEF28, WDR36, HEATR5B, CEP44, TIPE3, PRKCG, BLTP1, ADCY2, AIF1L, GPRIN1, KCNAB2, H2BC18,
SGK1, TPM1, MCF2L, PORCN, KCNE4, TPGS2, STRIP1, PLS3, CREBZF, SEC22C, PACSIN1, TRAF5, L3MBTL2, FXYD6-FXYD2, DGCR6L, PARP9, MRAP2, LHFPL1, STOX1, ZDHHC9, GABARAPL2, RAB40B, FRS2, TRAPPC14, CRHR2,
SMN1, FOLH1, HSP90AB1, ALDH1L1, USP21, NT5M, ELOVL7, DBNDD1, ENTPD6, GNA13, MAT2B, ZNF839, BEGAIN, CASQ2, HS6ST2, PLPPR2, NUDT12, CYP46A1, LRRC70, SLC26A4, VAMP7, ZFP90, ITPKB, PCNX4, CACNA1C,
SYNGAP1, CPNE8, TMEM158, MTMR7, MTNR1A, GPR183, ENTREP2, NEK6, RHOB, KIF22, CMTM8, SLC35F3, UBE2W, GSTK1, HLF, DGKH, FRMD4A, PAPLN, LPAR1, STAU2, HPCA, UBAP1, MAGED4B, MEF2A, SMOX,
AAGAB, RUFY2, CACNA1A, SLC4A3, SEL1L3, PRKCD, RASGRF2, TLE5, OR7A5, KIF1C, TMEM273, MTMR9, ZNF620, TMEM132D, MAP1S, MAP9, RPRD1B, STMN4, GMNN, SYP, SPTY2D1, ELMOD1, PGBD2, TNS3, NRG1,
PPIL4, KIZ, EXTL2, EMC1, HDX, ULK3, ARHGEF9, GSTM5, HECTD2, KCNH2, FAIM2, SORD, ZMIZ2, NUAK1, DDX23, PKN1, ARNT2, ZNF540, PRMT9, TACO1, FLII, ZNF329, PPME1, HOMER2, TAMM41,
SPATA6L, IFI16, BTN3A1, HACE1, SLAIN1, SLC4A8, BCORL1, GALNT2, NELL1, AHCYL2, SOAT2, EZH1, N4BP3, MRTFB, NIPA1, MYCT1, PDE8B, KALRN, ZMYND11, ATXN2L, TNFAIP1, CKMT1A, DAOA, CHIC1, CHD6,
DAPK1, VEZT, EXT2, MITD1, ZNF354B, RASGRP2, ATOH8, MMGT1, RGS3, DPP6, PUM1, CACNA1E, PCDHGA5, ADRA1D, SOD2, ORC4, PDE4DIP, TMEM220, PHLPP2, HSPA13, ATP13A2, ZNF710, AGBL4, TOX4, KLHDC1,
MOGS, PPIH, ARG2, KDM2B, PRKCB, HIPK2, HTR4, TCERG1L, ALDH4A1, TSPYL2, STYK1, RNF103-CHMP3, NANOS3, PHF14, UBE2J2, NSD2, ANAPC4, PHC3, SLC6A4, FABP3, KDSR, CLIP4, ZNF662, SEMA4F, GABRA2,
PDIA6, SLC4A2, LGI3, SYVN1, PRPF40A, SVOP, DNAJA2, MYH11, GRIK5, SLITRK3, DPYSL5, PDE6B, NPNT, PLD6, SNAP25, ACOT7, CALD1, ETV4, PPIL2, LRTM2, PPM1E, DNAL1, HEATR3, HS6ST3, RNF20,
RNF207, LINGO1, SKIDA1, MYRIP, LHX6, NDUFS3, AMZ2, SEPTIN2, CDKL2, ADIPOR2, GPBP1, ARHGEF7, TMEM128, CPE, NXPE3, FAM53B, MKKS, LONRF2, EPB41L1, IL34, SLC25A29, B3GALT2, BRSK2, COPS3, SESN2,
IFT22, NDRG4, CYCS, TMEM223, RASSF8, PGPEP1, RAD52, PRMT6, HADHA, TMEM47, GRIK4, CYFIP2, TENM2, PIP4K2A, HEATR5A, RYR2, RNPS1, ARB2A, PPP2R5A, RAB6B, PACS2, PHYHIPL, PDE4B, BEST1, AARSD1,
TPK1, CX3CR1, ATG2A, NDUFAF4, COX4I1, EXD1, MYO18A, HPCAL4, BUB1B-PAK6, CDK5RAP2, TGFB1I1, PLAAT3, ENC1, TAX1BP1, HM13, FAM20B, D2HGDH, SDCCAG8, EFS, ZNF25, CA10, MON2, MSL3, VPS37C, PIGT,
HS6ST1, NDUFAB1, CCAR2, RGS18, FAM169A, PITPNM3, SLC39A14, FAXDC2, SMN2, CTNNB1, ACLY, ADORA1, EXD2, ZNF721, PTPN7, SPAG16, CACNB4, FIP1L1, FYRD1, HMGN3, PSD4, DRC8, KIAA0319L, KCNIP4, THRA,
SLF1, SYNPR, PEG3, CNN3, ATOSB, ACAP3, CREG2, MAD1L1, NOG, LDLRAD2, TMEM144, TMED10, CCNL2, PIRT, ARPP19, NIM1K, KLHL9, PWWP3B, DNAJC24, AIFM2, ERMP1, TCAIM, KL, NSG2, NOL9,
TMTC3, PCP4, UBA6, ZNF506, RASGRP1, LAPTM4B, PCDH10, HBS1L, KLHL21, SP8, TLR4, SLC13A3, C2CD5, LMBR1, CLSTN1, SGIP1, NUP153, KLK8, DRC1, TDRD7, GIN1, CALCR, LMO3, CAPN15, MFAP3L,
ASAH2B, SLC60A1, RNF13, RPE65, XPC, BRK1, ID2, HCFC2, APP, MEIS3, ALPL, SETD5, CNNM1, NT5C2, CBFA2T2, TIMM9, ZNF611, ELOA, ELP5, DDB1, GSKIP, C2CD4C, SLC17A7, GTF2H1, OPCML,
MECR, MFSD8, RIC3, CKMT1B, TRPM3, ZNF649, KCNJ4, PRDM10, CISD3, SLC25A23, ANKRD37, PRKAR1B, IPO9, ZDHHC8, PSMD9, UBP1, CACNB1, NEGR1, ENTPD5, CCKBR, NFKB1, OLA1, DRD5, TAFA2, SEPTIN4,
KIF16B, BRF1, MRO, ING5, PREX1, ARMC2, SLC37A3, EPHA4, ATP13A4, CLIC6, TPRG1L, CD99L2, SGSM3, RHOBTB3, NEIL2, CES5A, AFTPH, TP53BP2, GNPDA1, SASS6, SYT3, CRHR1, RBM25, TMEM41B, PCSK2,
KCTD13, GLRB, PLEKHA5, EYA3, NCEH1, ZNF133, ADGRA2, ZSCAN18, BBS10, PLPP6, CMKLR2, RAPGEF4, MLANA, NKPD1, SNN, ADGRV1, PPP1R18, NUDT3, ZFP62, RNF111, EIF3F, PKP4, STKLD1, ZNF664, NAPB,
SUSD1, PRICKLE4, SLC16A12, UPRT, PRRG1, KCNH8, ZBTB18, SLC35F1, CCT2, RHPN2, FYTTD1, SHANK1, ATRNL1, KIF13B, RMDN3, MAP1LC3A, ZNF346, MATCAP1, KLF3, PHLPP1, SETD2, PGBD5, MAP3K5, CD164, DDX17,
GON4L, ENKUR, DPP10, RICTOR, LRRC7, SMC6, PCDH17, PARS2, SPOCK2, TPD52, ZMYND8, SERPINE2, IFIT5, ALDH6A1, CAMKK2, MLC1, CTNNA2, SLC30A8, DPF1, TCF7L2, PTER, DENND5A, ACHE, ARAP3, PLEKHB1,
ANK3, ECPAS, FRMPD4, CHMP5, TAFA1, ZNF569, COX7A2, BTBD7, R3HDM1, NRIP2, GTF3C3

Set: CEREBRAL LOBE
